# positive regulation of embryonic development

Organism: Dictyostelium discoideum
Source: Gene Ontology annotations
Aspect: biological process
Evidence codes: IEA electronic annotation

Any process that activates or increases the frequency, rate or extent of embryonic development.

Genes annotated directly (1):
- cdk11 (CDK family protein kinase): involved in, IEA

Identifier: GO:0040019
Synonyms: up regulation of embryonic development; up-regulation of embryonic development; upregulation of embryonic development
Parent terms: is a regulation of embryonic development; is a positive regulation of developmental process; is a positive regulation of multicellular organismal process
Regulates: positively regulates embryo development
